Term: Hodgkin's lymphoma, nodular sclerosis
Species: Homo sapiens
Database: DISEASES (Jensen lab), experiments channel; confidence from 1 to 5
Identifier: DOID:8838
Synonyms: classical Hodgkin lymphoma, nodular sclerosis; Hodgkin's disease, nodular sclerosis of unspecified site; Hodgkin lymphoma, nodular sclerosis; NSHL
Parent terms: is a Hodgkin's lymphoma

Genes annotated directly: confidence 1, TIGA (7):
CLEC16A CDC16 CFAP97D2 MYB CHAMP1 UPF3A AHI1

Genes annotated directly: confidence 2, TIGA (6):
- BTNL2 (butyrophilin like 2)
- GATA3 (GATA binding protein 3)
- TAF3 (TATA-box binding protein associated factor 3)
- LPP (LIM domain containing preferred translocation partner in lipoma)
- HLA-DRA (major histocompatibility complex, class II, DR alpha)
- HLA-DRB5 (major histocompatibility complex, class II, DR beta 5)
